Module: M16.6 Monocytes
Species: Homo sapiens
Database: BloodGen3 blood transcription modules
Module aggregate: A8
Method: co-expression across 16 blood transcriptome conditions

Genes (119):
- ACADS (acyl-CoA dehydrogenase short chain)
- ACOT8 (acyl-CoA thioesterase 8)
- ALG14 (ALG14 UDP-N-acetylglucosaminyltransferase subunit)
- AP1S1 (adaptor related protein complex 1 subunit sigma 1)
- ASB3 (ankyrin repeat and SOCS box containing 3)
- ATPAF2 (ATP synthase mitochondrial F1 complex assembly factor 2)
- B4GALT4 (beta-1,4-galactosyltransferase 4)
- BATF3 (basic leucine zipper ATF-like transcription factor 3)
- C19orf48P (chromosome 19 open reading frame 48, pseudogene)
- C5orf22 (chromosome 5 open reading frame 22)
- CCL3 (C-C motif chemokine ligand 3)
- CCL3L1 (C-C motif chemokine ligand 3 like 1)
- CD40 (CD40 molecule)
- CDCA7 (cell division cycle associated 7)
- DDHD2 (DDHD domain containing 2)
- DDX12P (DEAD/H-box helicase 12, pseudogene)
- DDX19B (DEAD-box helicase 19B)
- DHRS11 (dehydrogenase/reductase 11)
- DYNLT2B (dynein light chain Tctex-type 2B)
- ELMO1 (engulfment and cell motility 1)
- ELMO2 (engulfment and cell motility 2)
- EPM2A (EPM2A glucan phosphatase, laforin)
- ETNK1 (ethanolamine kinase 1)
- FAM163A (family with sequence similarity 163 member A)
- FIRRM (FIGNL1 interacting regulator of recombination and mitosis)
- FYTTD1 (forty-two-three domain containing 1)
- G3BP1 (G3BP stress granule assembly factor 1)
- GCDH (glutaryl-CoA dehydrogenase)
- GCH1 (GTP cyclohydrolase 1)
- GLE1 (GLE1 RNA export mediator)
- GPAT4 (glycerol-3-phosphate acyltransferase 4)
- GSK3A (glycogen synthase kinase 3 alpha)
- GSTZ1 (glutathione S-transferase zeta 1)
- GTSF1 (gametocyte specific factor 1)
- GUF1 (GTP binding elongation factor GUF1)
- HDHD5 (haloacid dehalogenase like hydrolase domain containing 5)
- HNRNPA1 (heterogeneous nuclear ribonucleoprotein A1)
- INSIG1 (insulin induced gene 1)
- INTS14 (integrator complex subunit 14)
- INTS7 (integrator complex subunit 7)
- JSRP1 (junctional sarcoplasmic reticulum protein 1)
- KNSTRN (kinetochore localized astrin (SPAG5) binding protein)
- LENG1 (leukocyte receptor cluster member 1)
- LGALS3BP (galectin 3 binding protein)
- LOC201164
- LOC388122
- LOC441050
- LOC541471
- LOC649214
- LOC650557
- LOC653066
- LOC654346
- LOC730051
- MAGEF1 (MAGE family member F1)
- HS.173957
- HS.353387
- HS.495112
- HS.547738
- HS.548415
- HS.570229
- MAPKAP1 (MAPK associated protein 1)
- MCRS1 (microspherule protein 1)
- MED11 (mediator complex subunit 11)
- MGC40489
- MIMS1 (mitochondrial inner membrane structural 1)
- MRPL4 (mitochondrial ribosomal protein L4)
- MST1L (macrophage stimulating 1 like (pseudogene))
- MT1G (metallothionein 1G)
- MYOF (myoferlin)
- NAF1 (nuclear assembly factor 1 ribonucleoprotein)
- NELFB (negative elongation factor complex member B)
- NFKBIB (NFKB inhibitor beta)
- NHLRC2 (NHL repeat containing 2)
- NUBP2 (NUBP iron-sulfur cluster assembly factor 2, cytosolic)
- OVOS2P (ovostatin 2, pseudogene)
- PAK4 (p21 (RAC1) activated kinase 4)
- PARP3 (poly(ADP-ribose) polymerase family member 3)
- PLAAT2 (phospholipase A and acyltransferase 2)
- PLEKHG4 (pleckstrin homology and RhoGEF domain containing G4)
- POLDIP3 (DNA polymerase delta interacting protein 3)
- POLR2K (RNA polymerase II, I and III subunit K)
- PRMT7 (protein arginine methyltransferase 7)
- PRRT3 (proline rich transmembrane protein 3)
- PSMD3 (proteasome 26S subunit, non-ATPase 3)
- QTRT2 (queuine tRNA-ribosyltransferase accessory subunit 2)
- RBKS (ribokinase)
- RBL1 (RB transcriptional corepressor like 1)
- RIOK1 (RIO kinase 1)
- RPL39L (ribosomal protein L39 like)
- RPP25L (ribonuclease P/MRP subunit p25 like)
- RSU1 (Ras suppressor protein 1)
- SCD5 (stearoyl-CoA desaturase 5)
- SLC25A24 (solute carrier family 25 member 24)
- SLC25A26 (solute carrier family 25 member 26)
- SLC27A5 (solute carrier family 27 member 5)
- SLC35F2 (solute carrier family 35 member F2)
- SLC3A2 (solute carrier family 3 member 2)
- SNURF (SNRPN upstream open reading frame)
- SNX5 (sorting nexin 5)
- SPATS2 (spermatogenesis associated serine rich 2)
- SPG21 (SPG21 abhydrolase domain containing, maspardin)
- SQLE (squalene epoxidase)
- SSR3 (signal sequence receptor subunit 3)
- STARD5 (StAR related lipid transfer domain containing 5)
- TAF1A (TATA-box binding protein associated factor, RNA polymerase I subunit A)
- TCP11L1 (t-complex 11 like 1)
- TNIP2 (TNFAIP3 interacting protein 2)
- TOP1MT (DNA topoisomerase I mitochondrial)
- TRUB2 (TruB pseudouridine synthase family member 2)
- UBE2J2 (ubiquitin conjugating enzyme E2 J2)
- UBTD2 (ubiquitin domain containing 2)
- USP22 (ubiquitin specific peptidase 22)
- WDR25 (WD repeat domain 25)
- WFS1 (wolframin ER transmembrane glycoprotein)
- ZBED10P (zinc finger BED-type containing 10, pseudogene)
- ZDHHC24 (zDHHC palmitoyltransferase 24)
- ZNF655 (zinc finger protein 655)
- ZNF664 (zinc finger protein 664)
- ZNF707 (zinc finger protein 707)
